Organism: Mus musculus
Source: miEAA, GO Annotations indirect mature

microRNAs (4):
- mmu-miR-148a-3p
- mmu-miR-1912-3p
- mmu-miR-466l-3p
- mmu-miR-669f-3p

microRNA set: negative regulation of acute inflammatory response to antigenic stimulus (GO:0002865)
